Structure: Cpppa
Species: Caenorhabditis elegans
Database: WormBase anatomy annotations
Description: embryonic cell
Identifier: WBbt:0006024
Parent terms: is a embryonic cell

Genes expressed here (4):
- nhr-2 (Nuclear hormone receptor family member nhr-2): WBPaper00002779
- hcp-3 (Histone H3-like centromeric protein hcp-3): uncertain, WBPaper00005281
- pal-1 (Homeobox protein pal-1): WBPaper00004499
- hlh-2 (Helix-loop-helix protein hlh-2): WBPaper00002826

Genes expressed here: WBPaper00040986 (23):
ceh-43, egl-27, tlp-1, sdz-28, lin-26, rad-54.L2, myrf-2, mab-5, R144.3, hlh-1, swsn-7, ceh-21, tbx-8, nhr-49, C25D7.10, die-1, dsl-1, sup-37, pha-4, cdc-5L, elt-6, ceh-41, C50F7.5
